Organism: Mus musculus
Source: Alliance of Genome Resources disease annotations
Evidence codes: IEA electronic annotation

Associated genes (23):
- Mmp3 (matrix metallopeptidase 3): marker via orthology, IEA based on MMP3 (Hsa)
- H2-K1 (histocompatibility 2, K1, K region): implicated via orthology, IEA based on HLA-A (Hsa), HLA-B (Hsa)
- H2-M10.2 (histocompatibility 2, M region locus 10.2): implicated via orthology, IEA based on HLA-B (Hsa)
- Mlx (MAX-like protein X): implicated via orthology, IEA based on MLX (Hsa)
- H2-Q2 (histocompatibility 2, Q region locus 2): implicated via orthology, IEA based on HLA-A (Hsa), HLA-B (Hsa)
- H2-D1 (histocompatibility 2, D region locus 1): implicated via orthology, IEA based on HLA-A (Hsa), HLA-B (Hsa)
- Ager (advanced glycosylation end product-specific receptor): marker via orthology, IEA based on AGER (Hsa)
- H2-Q4 (histocompatibility 2, Q region locus 4): implicated via orthology, IEA based on HLA-A (Hsa), HLA-B (Hsa)
- Il2 (interleukin 2): implicated via orthology, IEA based on IL2 (Hsa)
- H2-L (histocompatibility 2, D region locus L): implicated via orthology, IEA based on HLA-A (Hsa), HLA-B (Hsa)
- H2-M10.1 (histocompatibility 2, M region locus 10.1): implicated via orthology, IEA based on HLA-B (Hsa)
- H2-Q7 (histocompatibility 2, Q region locus 7): implicated via orthology, IEA based on HLA-A (Hsa), HLA-B (Hsa)
- H2-M10.4 (histocompatibility 2, M region locus 10.4): implicated via orthology, IEA based on HLA-B (Hsa)
- H2-T23 (histocompatibility 2, T region locus 23): implicated via orthology, IEA based on HLA-A (Hsa), HLA-B (Hsa)
- H2-Eb2 (histocompatibility 2, class II antigen E beta2): implicated via orthology, IEA based on HLA-DRB1 (Hsa)
- H2-Q1 (histocompatibility 2, Q region locus 1): implicated via orthology, IEA based on HLA-A (Hsa), HLA-B (Hsa)
- H2-Eb1 (histocompatibility 2, class II antigen E beta): implicated via orthology, IEA based on HLA-DRB1 (Hsa)
- H2-Q6 (histocompatibility 2, Q region locus 6): implicated via orthology, IEA based on HLA-A (Hsa), HLA-B (Hsa)
- H2-Q10 (histocompatibility 2, Q region locus 10): implicated via orthology, IEA based on HLA-A (Hsa), HLA-B (Hsa)
- H2-M3 (histocompatibility 2, M region locus 3): implicated via orthology, IEA based on HLA-B (Hsa)
- H2-Q8 (histocompatibility 2, Q region locus 8): implicated via orthology, IEA based on HLA-A (Hsa), HLA-B (Hsa)
- H2-M2 (histocompatibility 2, M region locus 2): implicated via orthology, IEA based on HLA-B (Hsa)
- Mmp9 (matrix metallopeptidase 9): marker via orthology, IEA based on MMP9 (Hsa)

Disease: Takayasu's arteritis
A vasculitis that involves inflammation of the aorta that carries blood from the heart to the rest of the body.
Identifier: DOID:2508
Synonyms: aortic arch arteritis; aortitis syndrome; idiopathic aortitis; pulseless disease; Takayasu's disease; Takayasu arteritis
Parent terms: is a Aortic Arch Syndromes; is a Arteritis; is a vascular skin disease
